Organism: Danio rerio
Source: FishEnrichr library GO Biological Process GeneRIF
Set type: genes linked to the term through PubMed papers that mention both

Genes (12):
- rer1 (retention in endoplasmic reticulum sorting receptor 1)
- pkd2 (polycystic kidney disease 2)
- cfap53 (cilia and flagella associated protein 53)
- odad3 (outer dynein arm docking complex subunit 3)
- stk36 (serine/threonine kinase 36 (fused homolog, Drosophila))
- drc4 (dynein regulatory complex subunit 4)
- dnaaf4 (dynein axonemal assembly factor 4)
- daw1 (dynein assembly factor with WD repeats 1)
- ninl (ninein-like)
- ift88 (intraflagellar transport 88 homolog)
- dzank1 (double zinc ribbon and ankyrin repeat domains 1)
- foxj1a (forkhead box J1a)

Gene list: motile cilium assembly (GO:0044458)
